# complex cortical dysplasia with other brain malformations 15

Organism: Danio rerio
Source: Alliance of Genome Resources disease annotations
Evidence codes: IEA electronic annotation

A cortical dysplasia with other brain malformation that is characterized by progressive microcephaly associated with abnormal facial features, hypotonia, and variable global developmental delay with impaired intellectual development and that has material basis in homozygous or compound heterozygous mutation in the TUBGCP2 gene on chromosome 10q26.

Associated genes (1):
- tubgcp2 (tubulin gamma complex component 2): implicated via orthology, IEA based on Grip84 (Dme), TUBGCP2 (Hsa), t-Grip84 (Dme)

Identifier: DOID:0081266
Synonyms: CDCBM15; pachygyria, microcephaly, developmental delay, and dysmorphic facies, with or without seizures; PAMDDFS; TUBGCP2-related condition
Parent terms: is a lissencephaly; is a autosomal recessive disease; is a complex cortical dysplasia with other brain malformations; is a microcephaly; is a epilepsy; is a Facies; is a Developmental Disabilities
